GO term: ferric-chelate reductase activity
Species: Arabidopsis thaliana
Database: Gene Ontology annotations
Description: Catalysis of the reaction: 2 Fe3+-chelate + electron donor = 2 Fe2+-chelate + electron acceptor.
Identifier: GO:0000293
Synonyms: ferric chelate reductase activity; iron chelate reductase activity
Parent terms: is a ferric iron reductase activity
Child terms with annotated genes: ferric-chelate reductase (NADH) activity (7)
Aspect: molecular function
Evidence codes: IBA biological aspect of ancestor; IDA direct assay; IEA electronic annotation; IMP mutant phenotype

Genes annotated directly (11):
- FRO1: enables, IMP PMID:10067892; IBA; IEA
- AT3G25290 (Auxin-responsive family protein): enables, IDA PMID:38212368
- FRO2 (ferric reduction oxidase 2): enables, IMP PMID:10067892; IDA PMID:16006655; IBA
- AT5G35735 (Auxin-responsive family protein): enables, IDA PMID:38212368
- FRO3 (ferric reduction oxidase 3): enables, IDA PMID:16006655; IBA; IEA
- FRO6 (ferric reduction oxidase 6): enables, IDA PMID:18647837
- FRO4 (ferric reduction oxidase 4): enables, IDA PMID:16006655; IBA; IEA
- CYB-1 (cytochrome B561-1): enables, IDA PMID:24449903; IBA
- FRO8 (ferric reduction oxidase 8): enables, IDA PMID:16006655; IBA
- FRO7 (ferric reduction oxidase 7): enables, IDA PMID:16006655; IMP PMID:18647837; IBA; IEA
- FRO5 (ferric reduction oxidase 5): enables, IDA PMID:16006655; IBA; IEA

Shown not to apply (1):
- FRO6 : enables, IDA PMID:16006655
